Gene list: r9 part of the lateral reticular nucleus
Species: Mus musculus
Database: Enrichr library Allen Brain Atlas
Set type: genes expressed above or below the brain average in a brain structure
Resource: http://www.brain-map.org/

Up-regulated or higher (301):
Tlr2, Tnni3, Ints9, Pigx, Gba1, Prps1l1, Slc6a14, Pinx1, Sema4a, Cmtm3, Kpna7, Pcsk4, Tmem231, Elovl2, Aass, Npb, Txlng, Zbtb6, Ccl28, MS4A6A, Fes, Popdc3, Mcc, Cyp2e1, Sgcg,
C21ORF91, Gpr183, Taf1d, Aaas, Epgn, Hrh1, Dkk4, Spaca4, Agps, Shq1, Apobec4, Chrna10, Nr1h3, Il2rg, Prss41, C2ORF82, Parp16, Scfd1, Stk31, Lsm6, Fars2, Il1rl1, Degs2, Creb3l3, Tmco5a,
Frem2, Hjv, Rarres1, Ccne2, Lmo2, Utf1, Dlgap5, Kctd19, Scn9a, Gbe1, Syt15, Sdr16c5, Itgae, C5ORF28, Tars1, Rwdd4a, Dpt, Slc44a3, Gdap2, Tbc1d21, Adamts3, Lhx4, Cox16, Ly75, Pfn3,
Pstpip1, Erbin, Rp1, Exosc1, Strc, Ndst4, Klrg2, Zfp661, Sass6, C9ORF173, Mat1a, Gpx7, Gpha2, Acr, Poc1b, E4f1, Il12rb1, Elof1, Mefv, Rnf213, Bcl9l, Gpr108, Slc10a5, Mrps11, Cenpk,
Rgsl1, Vamp5, Cga, Myo1g, Slc15a5, Immp2l, Qrich2, Afp, Rpap1, ZNF559-ZNF177, Reep6, Shh, Papln, ZNF362, Samd3, Top2a, Bbs7, TAS2R16, Hmx1, Amn, Zbp1, Acvr2b, Abtb2, Or13g1, Adamts2,
Lmo1, Mrps18b, Mia2, Dbp, Nxnl2, Gpr157, Myo1f, Myorg, Setbp1, Slc2a8, Tmem117, S100a8, Krt73, Ggt1, Siah3, Pnck, Grin3b, S100a4, Fance, Nrf1, Tigd4, Accs, Wfdc2, Gsc, Wfdc8,
Fez2, Lrriq3, Cfap52, Kdm2b, Pdilt, Aspg, Paqr3, Syk, Glud1, Cdcp2, Kremen2, Pik3cg, Nrg4, Il1b, Dynlt2b, Mlxipl, Hapln1, Commd8, Slc16a6, Acrbp, Eif4b, Krt28, C16ORF54, Ano9, Pak2,
Tap1, Irf6, Mos, Slc18a1, Ggn, Krt4, Cxcl16, Gfi1, Ugt3a1, Fam169a, TAS2R1, Myh13, MAGEA11, Adamts5, Zfp511, Gpr22, Btc, Tas1r3, Aanat, Pms1, Txnrd3, Asb9, Vsnl1, Hnf4a, Septin14,
Gsdmd, Gjd2, C20ORF195, Rpia, Srms, Gpn3, Dbh, Itgax, Arl5b, Tiprl, Rhof, Tek, Nod2, Stambpl1, Slc22a15, Abca7, Zmat1, Slc24a1, Chst4, Khk, Dck, P2ry2, Trim28, Prss42, Gas1,
Bcl3, Hoxc10, Tmc3, Il15ra, Rab32, Crygs, Syt4, Evpl, Slc11a2, Cyp1b1, Fgfr4, Tmprss5, Il17f, Cpvl, Lama1, Dlx2, Pkd1l3, Zp2, Rtkn2, Zdhhc6, Nfe2l2, C4ORF51, Tas1r1, C5ORF63, Eps8l3,
Cd22, Anxa4, Ptpn18, Abcc6, Ccr6, Cspg4, Gfi1b, Hars1, Gfap, Kcna7, C3, Wnt10b, Ostf1, Sit1, Dock8, Mrpl33, Dnmt3a, Nudcd2, Cdc20, Axin1, Cnih3, Nbeal2, MMP23B, Caskin2, Il7,
Kcna10, ZNF519, CALML5, Pold1, Ms4a13, Lipe, Pcsk9, Prkab1, Htr7, Htr6, Dnai7, Neu2, C2cd4a, ZNF446, Herc6, Pfdn2, Nufip1, C10ORF128, Ccdc34, Pdzd7, Nlrc3, Thada, Cyp2r1, Ccna1, Kel,
Tmed6

Down-regulated or lower (300):
Sap130 Lrrc4b Barhl2 Stk38 HIST1H2BO Fyn Klhl31 Rgs9bp Eif2ak2 Plekhg6 Acad10 Csnk2a1 SERPINB4 Dppa2 Ntan1 Mical1 Pnp C6ORF222 Unc93a Nagpa Med28 Chd3 Cabyr Ncam2 Ndrg3
Ier3ip1 Alg3 Fpr2 Arfgap2 Nt5dc2 Nop2 Sh2b1 Ubap2 Eif4g1 Fxyd7 Banp Dnajc10 Vtn Ubl4b Scarb2 Rtn4 Arhgef6 Epha6 Ywhae Syngr2 Ythdf3 Klhdc3 Eif2b1 Arhgef5 Slc27a1
Rpl31 Aatf Usp4 Rpl28 Cd9 Lars1 Atp1b2 Ubqln1 Ccdc28a Csf1r Meis3 Cox7a2 Wfdc1 Fcsk Ilk Myd88 Rnf141 Sgms1 Dcbld2 Arih2 Hip1 Ifnar1 Rnf215 Nr2f2 Bgn
Lin7c P4hb Scgb3a2 Dtnb Pglyrp1 Akap8l Ahctf1 Mdh1 Tbc1d20 Mdm4 Tmem106b Ctsf Pigs Rsbn1 Cilk1 Nox4 Il1rapl1 Setdb1 Sspn Arl2bp Clic1 Adnp2 Banf1 Macroh2a2 Nos2
Or51i2 Nell2 Zfp12 Dnajc4 Dync1li1 Gjb2 Slc25a23 Commd7 Itgad Aplp2 Ddx3x Lrp1 Loxl3 Tmem108 Api5 Mrpl2 Ssrp1 Gabra1 Prdx6 Mapk8ip1 Smg7 Pcnx1 Sorcs3 Slc47a1 Dop1a
Cnot10 Or2t1 Pank3 Bcl7a Glt6d1 Trim6 Ift38 Nectin2 Il1rn Sack1c C17ORF104 Chrac1 Wrnip1 Tapbpl Acsbg1 Shc2 Pisd Ndfip1 Sorbs2 Dcaf4 Spata1 Syngr3 Hacl2 Vrk1 C2ORF57
Tdp1 Cirsr Rbm17 Ppp1r26 Kat2a Tmcc1 Rpgr Banf2 Tpsg1 Fam110c Sidt2 Atp5pd Gnl2 Dnm1 Azi2 Mat2b Zfp830 Fbxl7 Tef Adgrg1 Pcdha6 Dmtf1 Thsd1 Ndel1 Tcp11l2
Mthfr Pf4 Actb Itpripl2 Oaf Srfbp1 Prpf6 Atp6v1b2 Dcaf13 Alcam Dner Slc17a9 Cbx7 Atp6v0d1 Cyp11a1 St6gal1 Clcnkb Ndufs3 Canx Pla2g4e Ppp2r3a Ergic1 Tmem245 KIAA1467 Macroh2a1
Elf1 Zdhhc7 Naa35 Ncdn Vps26b Sash3 Fxr2 Cul2 Daam1 Snap25 Kcnk7 Kdm4b Qrfpr Wtip Nedd1 C9ORF152 Higd1b Aldh6a1 Arid4a Cabin1 Lrpap1 Mllt1 Fndc8 Notch4 Rdh10
Nob1 Clp1 Dhrs7b Dynlt5 Rarg Psmg3 St13 Bclaf1 Sox9 Rbbp7 Spock3 Kif22 Adgrl3 Rars2 A3galt2 Itgb8 Grip2 Ero1a Mettl25b Efnb1 Atf7ip Ccn5 Fuca1 Trmt2a Ak1
Mast3 Sorl1 Igf2 Tmem242 Dnmt1 Cecr2 Ncoa3 Pik3r2 Casp7 Cspg5 Prss57 C5ORF51 Kremen1 Cdk17 Sult1c2 Nlgn3 Acyp1 Inha Dhx16 Lamb1 Adam23 Mnd1 Zfp664 Dynlt3 Tfap2c
Vps54 Eps8l2 Arl6ip5 Iah1 Plec Smap2 Samsn1 Ncln Ubp1 Tfap2d Whr1 Sos1 Frmd4a Hnrnpl Rdh5 Atp6v1f Slc38a10 Tbkbp1 Zpld1 Tjp2 Tubgcp5 Zfp239 Zfyve16 Arhgap28 Cul1
